GO term: transport along microtubule
Species: Drosophila melanogaster
Database: Gene Ontology annotations
Description: The movement of organelles or other particles from one location in the cell to another along microtubules, driven by motor activity.
Identifier: GO:0010970
Synonyms: establishment of localization by movement along microtubule; movement along microtubule
Parent terms: is a microtubule-based movement; is a cytoskeleton-dependent intracellular transport; is a microtubule-based transport
Child terms with annotated genes: axo-dendritic transport (45); intraciliary transport (26); organelle transport along microtubule (49); protein transport along microtubule (5)
Aspect: biological process
Evidence codes: IBA biological aspect of ancestor; IDA direct assay; IMP mutant phenotype

Genes annotated directly (3):
- egl (egalitarian): involved in, IMP PMID:35020877
- Khc (Kinesin heavy chain): involved in, IDA PMID:19921171
- Lis-1 (Lissencephaly-1): involved in, IMP PMID:23918939

Genes annotated directly: involved in, IBA (5):
- Sdic3 (Sperm-specific dynein intermediate chain 3)
- SdicA (Sperm-specific dynein intermediate chain A)
- SdicB (Sperm-specific dynein intermediate chain B)
- SdicC (Sperm-specific dynein intermediate chain C)
- sw (short wing)

Further genes annotated to more specific terms (99):
rempA, Atg1, Oseg5, jar, Oseg2, nudE, dila, BORCS6, Dlic, Blos2, Arl8, CG7744, CG32590, DCTN6-p27, cpa, Lsd-2, IFT20, Liprin-alpha, Snapin, Klp64D, CG6652, futsch, Kif3C, Mob4, pk,
Lrrk, Ttc30, CG15701, cos, Cluap1, nompB, btv, CG13531, fh, Blos1, Vap33, DCTN3-p24, DCTN5-p25, fu, halo, klar, Dhc62B, CG42366, CG8004, Blos3, ATP6AP2, Aplip1, Vamp7, CG10681, Rab1,
Klp98A, didum, IFT43, CG13074, Oseg1, IFT57, Kap3, Sac1, DCTN2-p50, Arp10, milt, stai, DCTN4-p62, Miro, dop, Ttc26, Dred, Cln3, DCTN1-p150, Pink1, CG32137, Dhc64C, BORCS5, Oseg4, Cby,
kl-2, CG14043, CG42837, BORCS7, IFT54, Unc-76, IFT52, BicD, Dhc98D, Sec5, Klp68D, IFT46, cpb, CG3769, stau, htt, Oseg6, Arp1, Dlc90F, unc-104, syd, bdl, Marf, g
